abnormal forebrain morphology
Xenopus laevis, Xenbase phenotype annotations

Any unspecified morphological anomaly of the forebrain, such as, for example, abnormal shape or colour.

Identifier: XPO:0102249
Synonyms: abnormal morphology of forebrain

Genes whose perturbation gives this phenotype (1):
- lrp2.L (LDL receptor related protein 2 L homeolog): morpholino injection PMID:33500317
